Ganglioside GM2 (d18:1/18:0)
Homo sapiens, Harmonizome dataset HMDB Metabolites of Enzymes

Link: http://www.hmdb.ca/metabolites/HMDB04939
Set type: metabolite
Association: protein-metabolite associations by manual literature curation
Measurement: association by literature curation

Genes (51):
B4GALNT1, PIGS, GLTPD2, PLEKHA8P1, NEU3, PIGC, PIGM, PIGN, PIGG, PIGT, B3GALT5, PIGX, CD1B, PIGV, HEXB, B3GNT5, GM2A, ST8SIA1, PIGB, GBA2, GBGT1, CPTP, NEU1, PIGY, PIGZ,
GPAA1, PIGK, PIGF, PIGW, NPC2, CD1D, PIGP, CD1C, PIGH, NEU2, B3GALT4, CD1E, LCT, ST3GAL5, LBP, PIGQ, CD1A, PIGO, HEXA, PLEKHA8, PIGU, PIGL, PIGA, NEU4, GLB1,
GLTP
